Organism: Candida albicans SC5314
Source: Gene Ontology annotations
Aspect: biological process
Evidence codes: IEA electronic annotation

Genes annotated directly (3):
- CAALFM_C600170CA (mRNA-binding ubiquitin-specific protease): acts upstream of or within, IEA
- CAALFM_CR09750CA (phosphatidylinositol-3-phosphate-binding ubiquitin-protein ligase): acts upstream of or within, IEA
- YUH2 (Yuh2p): acts upstream of or within, IEA

GO term: cytoplasm protein quality control by the ubiquitin-proteasome system
The chemical reactions and pathways resulting in the breakdown of misfolded proteins in the cytoplasm, which are targeted to cytoplasmic proteasomes for degradation.
Identifier: GO:0071629
Synonyms: cytoplasm-associated proteasomal ubiquitin-dependent protein breakdown; cytoplasm-associated proteasomal ubiquitin-dependent protein catabolism; cytoplasm-associated proteasomal ubiquitin-dependent protein degradation; ubiquitin-dependent catabolism of misfolded proteins by cytoplasm-associated proteasome
Parent terms: is a proteasome-mediated ubiquitin-dependent protein catabolic process; is a cytoplasm protein quality control; part of cellular response to misfolded protein
